# embryonic cleavage

Organism: Canis lupus familiaris
Source: Gene Ontology annotations
Aspect: biological process
Evidence codes: IBA biological aspect of ancestor; IEA electronic annotation

The first few specialized divisions of an activated animal egg.

Genes annotated directly (3):
- A0A8I3NWU9: involved in, IBA
- DPPA3 (developmental pluripotency associated 3): involved in, IBA
- PADI6 (peptidyl arginine deiminase 6): involved in, IEA

Identifier: GO:0040016
Parent terms: is a cell division; part of embryo development
